PD233328
Homo sapiens, Probes & Drugs

Targets (5):
- ALDH1A1 (aldehyde dehydrogenase 1 family member A1): biochemical pActivity 4.55
- AMPC: biochemical pActivity 5.35
- HPGD (15-hydroxyprostaglandin dehydrogenase): biochemical pActivity 4.5
- HSD17B10 (hydroxysteroid 17-beta dehydrogenase 10): biochemical pActivity 4.75
- KDM4E (lysine demethylase 4E): biochemical pActivity 5.45
